TUBA1A
Homo sapiens, miEAA, miRTarBase mature

microRNAs (9):
- hsa-miR-124-3p
- hsa-miR-744-5p
- hsa-miR-324-5p
- hsa-miR-16-5p
- hsa-miR-615-3p
- hsa-miR-877-3p
- hsa-miR-412-3p
- hsa-miR-10a-5p
- hsa-miR-30a-3p
